astral microtubule
Macaca mulatta, Gene Ontology annotations

Any of the spindle microtubules that radiate in all directions from the spindle poles and are thought to contribute to the forces that separate the poles and position them in relation to the rest of the cell.

Identifier: GO:0000235
Parent terms: is a spindle microtubule; is a cytoplasmic microtubule; part of aster
Child terms with annotated genes: mitotic spindle astral microtubule (7)
Aspect: cellular component
Evidence codes: IBA biological aspect of ancestor; IEA electronic annotation

Genes annotated directly (4):
- MAP9 (microtubule associated protein 9): is active in, IBA | located in, IEA
- PAFAH1B1 (platelet activating factor acetylhydrolase 1b regulatory subunit 1): located in, IEA
- KIF18B (kinesin family member 18B): located in, IEA
- FAM161A (FAM161 centrosomal protein A): located in, IEA

Further genes annotated to more specific terms (6):
CCSAP, MAPRE3, MAPRE1, NUMA1, KIF18A, MISP
